Organism: Homo sapiens
Source: Human Protein Atlas

Genes (359):
AFF1 AGBL4 AK7 AK9 ANKFN1 ANKRD42 ANKRD45 ANKRD66 ANKUB1 APLP2 ARMC2 ARMC9 ARMH1 ATE1 ATP2C1 ATXN7L3B B9D1 B9D2 BBOF1 BBS12 BBS4 BBS5 BBS9 BEND7 BRD3OS
C11orf16 C12orf76 C17orf75 C18orf32 C1orf87 C22orf15 C2CD3 C2orf81 C7orf57 C7orf78 C8orf34 C8orf48 CABCOCO1 CAPN7 CAPS CAPS2 CAPSL CATIP CC2D2A CCDC127 CCDC13 CCDC146 CCDC148 CCDC17 CCDC170
CCDC180 CCDC181 CCDC191 CCDC24 CCDC30 CCDC40 CCDC66 CCDC78 CCDC81 CDHR3 CDHR4 CDK20 CDKL2 CDR2 CEP126 CERKL CETN2 CFAP126 CFAP144 CFAP157 CFAP161 CFAP251 CFAP263 CFAP298-TCP10L CFAP36
CFAP44 CFAP47 CFAP52 CFAP54 CFAP65 CFAP69 CFAP70 CFAP73 CFAP74 CFAP90 CFAP91 CFAP96 CFAP97D2 CGRRF1 CIBAR2 CIMAP3 CIMIP1 CIMIP5 CLXN CNGA3 CNGA4 CNMD COL4A3 COMMD3-BMI1 CROCC2
CSPP1 CUL7 CYB5D1 DCDC1 DCDC2B DENND2A DGKI DHX40 DNAAF11 DNAAF4 DNAH2 DNAH5 DNAH6 DNAH7 DNAH9 DNAI7 DNAJB13 DNAL1 DNALI1 DPCD DRC12 DRC3 DRC8 DRC9 DTHD1
DYDC2 DYNC2H1 DYNC2LI1 DZANK1 DZIP3 ECT2L EFCAB12 EFCAB7 EFHC1 EFHC2 EIF4G3 ENKUR ENO4 ENSG00000272617 ENSG00000272772 ENSG00000275163 ENSG00000283761 ENSG00000283782 ENSG00000283809 ENSG00000286022 ENSG00000286098 ENSG00000287856 ESRRG FAF2 FAM110B
FAM124A FAM187A FAM216B FAM227A FAM47E FAM47E-STBD1 FBXL13 FBXL2 FBXO15 FBXO36 FBXW9 FOCAD FOXJ1 FRZB FZD3 GAS2L2 GET1-SH3BGR GGPS1 GJB7 GLB1L2 GMNC GNRH2 GPR135 GRAMD2B GRIN3B
GSTM3 GTF2H5 HOATZ HSBP1 HSPA12A HYDIN IFT172 IFT22 IFT27 IFT38 IFT43 IFT46 IFT54 IFT56 IFT70A IFT88 IFTAP IL17RD IL5RA IQCH IQCK JKAMP KATNAL2 KATNIP KCNE1
KCNRG KIAA0825 KIAA2012 KIF3B LAPTM4B LCA5 LDLRAD1 LRBA LRGUK LRP2 LRRC23 LRRC34 LRRC43 LRRC74BNL LRRIQ1 MAN1C1 MAP3K19 MAP4K3 MAP6 MAP9 MAPK15 MDH1B METTL25 METTL27 MFAP3L
MKLN1 MKS1 MORN2 MOSPD1 MROH8 MSI2 MSLN NAF1 NEK10 NEK11 NME5 NME7 NME9 NOTCH2NLA NPHP1 NPHP3-ACAD11 NXNL1 NXNL2 ODAD3 OSCP1 OTX2 OVGP1 PACRG PEX2 PGBD1
PIERCE1 PIERCE2 PIGH PIK3C3 PIK3CB PLEKHB2 PLEKHG4B PPIL6 PRR29 PRSS33 RAB36 RAB3IP RABL2A RALGAPB RBM41 RCBTB2 RFX3 RIIAD1 RIMBP2 RLN2 RNF150 RPE65 RPS6KA6 RSPH1 RSPH14
RSPH3 RSPH4A SAMD15 SAXO2 SAXO6 SBF2 SCGB1D1 SERAC1 SFRP1 SIAH3 SLC4A5 SMARCA2 SNTN SNX19 SNX25 SOX3 SPATA17 SPATA6L SPEF2 SPMIP6 ST6GALNAC2 STK33 STOML3 STPG1 STPG2
STX18 STXBP4 SVOPL SYT10 TBC1D19 TBCEL TCTN1 TCTN2 TECTA TEKT1 TEX9 TGIF2-RAB5IF TMEM107 TMEM116 TMEM212 TMEM231 TMEM260 TMEM68 TMPRSS3 TOGARAM2 TPPP3 TRAPPC11 TSPAN19 TTC12 TTC5
TTLL1 TUBA4B TYW1 TYW2 TZMP1 UBXN10 UBXN11 UFSP2 UTS2R VCF2 VEGFA VWA3A VWA5B1 WDR35 WDR38 WDR49 WDR54 WDR77 WDR93 WLS WNT8B ZFHX2 ZNF165 ZNF19 ZNF226
ZNF229 ZNF23 ZNF232 ZNF396 ZNF44 ZNF577 ZNF578 ZNF844 ZSCAN18

Gene class: Tissue expression cluster 48: Ciliated tissues - Cilium organization
